Organism: Homo sapiens
Source: miEAA, GO Annotations indirect mature

microRNAs (61):
- hsa-miR-1229-3p
- hsa-miR-122b-5p
- hsa-miR-1257
- hsa-miR-1277-5p
- hsa-miR-128-3p
- hsa-miR-130a-3p
- hsa-miR-130b-3p
- hsa-miR-130b-5p
- hsa-miR-144-3p
- hsa-miR-16-1-3p
- hsa-miR-18a-5p
- hsa-miR-18b-5p
- hsa-miR-203a-3p
- hsa-miR-21-5p
- hsa-miR-2115-5p
- hsa-miR-216a-3p
- hsa-miR-224-3p
- hsa-miR-27a-3p
- hsa-miR-27b-3p
- hsa-miR-301a-3p
- hsa-miR-301b-3p
- hsa-miR-320e
- hsa-miR-331-5p
- hsa-miR-335-5p
- hsa-miR-3666
- hsa-miR-3681-3p
- hsa-miR-4295
- hsa-miR-4330
- hsa-miR-4436b-5p
- hsa-miR-4473
- hsa-miR-454-3p
- hsa-miR-4671-3p
- hsa-miR-4694-3p
- hsa-miR-4704-5p
- hsa-miR-4735-3p
- hsa-miR-4766-5p
- hsa-miR-516a-3p
- hsa-miR-516b-3p
- hsa-miR-5188
- hsa-miR-522-3p
- hsa-miR-548a-3p
- hsa-miR-548ar-3p
- hsa-miR-548az-3p
- hsa-miR-548e-3p
- hsa-miR-548f-3p
- hsa-miR-5582-3p
- hsa-miR-587
- hsa-miR-597-5p
- hsa-miR-628-3p
- hsa-miR-6509-3p
- hsa-miR-6509-5p
- hsa-miR-6511a-3p
- hsa-miR-6511b-3p
- hsa-miR-6784-3p
- hsa-miR-6802-3p
- hsa-miR-6832-3p
- hsa-miR-6862-3p
- hsa-miR-7162-5p
- hsa-miR-759
- hsa-miR-885-5p
- hsa-miR-889-3p

microRNA set: 'de novo' actin filament nucleation (GO:0070060)
